Organism: Danio rerio
Source: Alliance of Genome Resources disease annotations
Evidence codes: IEA electronic annotation

Associated genes (1):
- pdyn (prodynorphin): implicated via orthology, IEA based on PDYN (Hsa)

Disease: spinocerebellar ataxia 23
An autosomal dominnant cerebellar ataxia that is characterized by slowly progressive ataxia, dysarthria, slow saccades and hyperreflexia, has material basis in mutation in the PDYN gene.
Identifier: DOID:0050973
Synonyms: PDYN-RELATED CONDITION; SCA23; spinocerebellar ataxia type 23
Parent terms: is a autosomal dominant cerebellar ataxia
